microRNA set: NFIC
Species: Homo sapiens
Database: miEAA, miRTarBase mature

microRNAs (264):
hsa-miR-1205, hsa-miR-1207-5p, hsa-miR-1226-5p, hsa-miR-1229-5p, hsa-miR-124-3p, hsa-miR-1249-5p, hsa-miR-125a-3p, hsa-miR-1271-5p, hsa-miR-1276, hsa-miR-1277-5p, hsa-miR-1286, hsa-miR-129-1-3p, hsa-miR-129-2-3p, hsa-miR-1293, hsa-miR-1343-3p, hsa-miR-143-3p, hsa-miR-145-3p, hsa-miR-149-3p, hsa-miR-153-5p, hsa-miR-1538, hsa-miR-15a-5p, hsa-miR-15b-5p, hsa-miR-16-5p, hsa-miR-182-5p, hsa-miR-184,
hsa-miR-185-3p, hsa-miR-18a-3p, hsa-miR-1909-3p, hsa-miR-190a-3p, hsa-miR-1913, hsa-miR-1914-3p, hsa-miR-195-5p, hsa-miR-197-5p, hsa-miR-210-3p, hsa-miR-210-5p, hsa-miR-2110, hsa-miR-2113, hsa-miR-214-3p, hsa-miR-223-5p, hsa-miR-2277-5p, hsa-miR-2467-5p, hsa-miR-25-5p, hsa-miR-28-5p, hsa-miR-296-5p, hsa-miR-297, hsa-miR-31-5p, hsa-miR-3121-5p, hsa-miR-3125, hsa-miR-3126-5p, hsa-miR-3131,
hsa-miR-3132, hsa-miR-3135b, hsa-miR-3139, hsa-miR-3150a-3p, hsa-miR-3150b-3p, hsa-miR-3152-3p, hsa-miR-3154, hsa-miR-3175, hsa-miR-3177-3p, hsa-miR-3179, hsa-miR-3181, hsa-miR-3182, hsa-miR-3188, hsa-miR-3190-3p, hsa-miR-3194-3p, hsa-miR-3197, hsa-miR-3202, hsa-miR-324-3p, hsa-miR-339-5p, hsa-miR-346, hsa-miR-3616-3p, hsa-miR-3619-5p, hsa-miR-363-5p, hsa-miR-3650, hsa-miR-3651,
hsa-miR-3652, hsa-miR-3665, hsa-miR-3689d, hsa-miR-3714, hsa-miR-3910, hsa-miR-3916, hsa-miR-3918, hsa-miR-3924, hsa-miR-3928-3p, hsa-miR-3937, hsa-miR-3975, hsa-miR-424-5p, hsa-miR-4267, hsa-miR-4270, hsa-miR-4278, hsa-miR-4311, hsa-miR-4313, hsa-miR-4316, hsa-miR-432-5p, hsa-miR-4327, hsa-miR-4430, hsa-miR-4433b-3p, hsa-miR-4434, hsa-miR-4441, hsa-miR-4443,
hsa-miR-4450, hsa-miR-4481, hsa-miR-4483, hsa-miR-4492, hsa-miR-4498, hsa-miR-450a-2-3p, hsa-miR-4514, hsa-miR-4516, hsa-miR-4531, hsa-miR-4533, hsa-miR-4534, hsa-miR-4649-5p, hsa-miR-4659a-3p, hsa-miR-4659a-5p, hsa-miR-4659b-3p, hsa-miR-4659b-5p, hsa-miR-4666b, hsa-miR-4687-5p, hsa-miR-4688, hsa-miR-4690-5p, hsa-miR-4692, hsa-miR-4695-5p, hsa-miR-4710, hsa-miR-4716-3p, hsa-miR-4721,
hsa-miR-4722-5p, hsa-miR-4727-5p, hsa-miR-4728-5p, hsa-miR-4731-5p, hsa-miR-4745-3p, hsa-miR-4745-5p, hsa-miR-4747-3p, hsa-miR-4749-3p, hsa-miR-4763-3p, hsa-miR-4768-3p, hsa-miR-4769-3p, hsa-miR-4770, hsa-miR-4778-3p, hsa-miR-4784, hsa-miR-4786-5p, hsa-miR-4795-5p, hsa-miR-485-5p, hsa-miR-486-3p, hsa-miR-491-5p, hsa-miR-497-5p, hsa-miR-5001-3p, hsa-miR-5001-5p, hsa-miR-5004-5p, hsa-miR-5008-5p, hsa-miR-5010-3p,
hsa-miR-5011-5p, hsa-miR-506-3p, hsa-miR-5088-5p, hsa-miR-5194, hsa-miR-541-3p, hsa-miR-5586-5p, hsa-miR-567, hsa-miR-5703, hsa-miR-5739, hsa-miR-576-3p, hsa-miR-581, hsa-miR-583, hsa-miR-592, hsa-miR-597-5p, hsa-miR-6069, hsa-miR-6081, hsa-miR-6085, hsa-miR-6088, hsa-miR-609, hsa-miR-611, hsa-miR-6132, hsa-miR-6134, hsa-miR-615-5p, hsa-miR-624-5p, hsa-miR-626,
hsa-miR-6512-3p, hsa-miR-6512-5p, hsa-miR-6515-5p, hsa-miR-654-5p, hsa-miR-665, hsa-miR-6720-5p, hsa-miR-6721-5p, hsa-miR-6722-3p, hsa-miR-6729-5p, hsa-miR-6731-5p, hsa-miR-6732-5p, hsa-miR-6738-3p, hsa-miR-6738-5p, hsa-miR-6742-3p, hsa-miR-6743-5p, hsa-miR-6745, hsa-miR-6749-5p, hsa-miR-6752-5p, hsa-miR-6754-5p, hsa-miR-6756-5p, hsa-miR-6760-5p, hsa-miR-6763-5p, hsa-miR-6766-5p, hsa-miR-6770-5p, hsa-miR-6772-5p,
hsa-miR-6777-5p, hsa-miR-6779-3p, hsa-miR-6779-5p, hsa-miR-6781-5p, hsa-miR-6783-3p, hsa-miR-6785-5p, hsa-miR-6786-3p, hsa-miR-6794-5p, hsa-miR-6795-3p, hsa-miR-6797-5p, hsa-miR-6798-5p, hsa-miR-6805-5p, hsa-miR-6808-5p, hsa-miR-6809-5p, hsa-miR-6810-5p, hsa-miR-6813-5p, hsa-miR-6815-5p, hsa-miR-6817-5p, hsa-miR-6820-5p, hsa-miR-6821-5p, hsa-miR-6829-5p, hsa-miR-6836-5p, hsa-miR-6838-5p, hsa-miR-6842-5p, hsa-miR-6846-5p,
hsa-miR-6848-5p, hsa-miR-6849-3p, hsa-miR-6851-5p, hsa-miR-6852-5p, hsa-miR-6853-5p, hsa-miR-6857-5p, hsa-miR-6858-5p, hsa-miR-6859-5p, hsa-miR-6865-5p, hsa-miR-6868-5p, hsa-miR-6875-3p, hsa-miR-6875-5p, hsa-miR-6876-3p, hsa-miR-6877-5p, hsa-miR-6883-5p, hsa-miR-6884-5p, hsa-miR-6888-5p, hsa-miR-6889-5p, hsa-miR-6893-5p, hsa-miR-708-5p, hsa-miR-7106-5p, hsa-miR-7110-5p, hsa-miR-7113-5p, hsa-miR-7160-3p, hsa-miR-759,
hsa-miR-761, hsa-miR-762, hsa-miR-765, hsa-miR-769-5p, hsa-miR-7855-5p, hsa-miR-8082, hsa-miR-8085, hsa-miR-873-5p, hsa-miR-885-3p, hsa-miR-92a-2-5p, hsa-miR-92b-5p, hsa-miR-939-3p, hsa-miR-940, hsa-miR-96-5p
